Organism: Homo sapiens
Source: KEA3, GTEx.coexp library
Content: genes co-expressed with the kinase across GTEx samples

Co-expressed genes (300):
ABRA, ABRAXAS2, ACTA1, ADCY9, ADRM1, ADSL, ADSS1, AFG3L2, AIMP2, AKR1B15, ALPK3, AMFR, ANKRD23, ANKRD39, ANO5, ART3, ASB12, ASB2, ASB5, ASB8, ATP2A1, ATP2A1-AS1, BCL2L13, BEST3, BIN1,
BOD1, BRF2, BTBD1, C19orf47, C22orf39, CACNA2D1, CACNB1, CACNG1, CACNG6, CAND2, CAP2, CASQ1, CAV3, CCDC43, CDC37L1, CEP20, CFAP61, CHAF1B, CHMP1B, CHRNB1, CHRND, CKM, CLCN4, CLIP1, CLTCL1,
CMYA5, COPS3, COPS5, COQ8A, CTDNEP1, CUL4A, CUL5, CUTC, CYB5R1, DCAF6, DDX19A, DDX59, DEPTOR, DHRS7, DUSP13B, DUSP29, E2F6, ECPAS, EGLN1, EIF3J, EIF4E2, EMC6, ENDOG, ENO3, EPM2A,
EPS15L1, EXOC8, EYA4, FAM222B, FASTKD5, FEM1A, FHL3, FLII, FXR1, FXR2, FZD9, GLRX, GMPR, GNPAT, GOLGA4, HECTD1, HEXIM2, HIF1AN, HJV, HMGN3-AS1, HOXC10, HOXC9, HSF2, HYAL4, IDI2,
ILRUN, IP6K3, IPO7, ITIH6, JPH1, JSRP1, KANSL2, KCMF1, KCNA7, KCNJ11, KEAP1, KLHL30, KLHL38, KLHL40, KLHL41, KPNA1, KPNA3, KPNA4, LBX1, LINC01563, LINC01996, LINGO4, LRRC2, LRRC47, MACROD1,
MAFA, MAPK12, MEMO1, MIOS, MKNK2, MNAT1, MRLN, MRPL14, MRPS18A, MSTN, MTLN, MYBPC2, MYF5, MYF6, MYL1, MYL11, MYO18A, MYO18B, MYOD1, MYOT, MYOZ1, MYPN, NAA30, NAA50, NANOS1,
NEDD4, NFE2L1, NIPSNAP2, NPLOC4, NRAP, NT5C1A, OBSCN, OGFOD1, OPTN, OSBPL11, P2RX6, P2RY2, PAX7, PCNT, PDLIM3, PFKM, PGM1, PGPEP1L, PHF20, PHKA1, PHKB, PHKG1, PHTF2, PITX2, PITX3,
PLAA, PLCD4, PLPP7, POLR3E, POLR3GL, POPDC1-AS1, POPDC3, PPM1B, PPP1R27, PPP3CC, PPP6C, PPTC7, PRECSIT, PREP, PRKAG3, PRKAR2A, PRKCQ, PRKRA, PROB1, PRRT3-AS1, PSMA7, PSMB5, PSMB6, PSMC1, PSMC2,
PSMD1, PSMD11, PSMD12, PSMD14, PSMD3, PSMD7, PSME4, PYGM, PYGO1, RAB12, RAD23A, RAF1, RAI1-AS1, RAPGEF1, RAPSN, RASA4, RASA4B, RGS9BP, RNF123, RNFT1-DT, RPP14, RPP25L, RPS6KA3, RPUSD4, RRAGD,
RRP15, RTN2, RTP2, RWDD2B, RWDD4, RYR1, SAMM50, SAR1B, SCN1B, SCN4A, SH3BGR, SIX1, SIX2, SIX4, SLC16A10, SLC22A5, SLC29A2, SMIM2-IT1, SMTNL2, SNORA31B, SNORD116-12, SPTB, STAC3, STK25, STRIT1,
SYNC, SYPL2, TADA2B, TAF12-DT, TAF3, TBX1, TBX15, TEAD4, TMEM11, TMEM201, TMEM233, TMEM38A, TMEM38B, TMOD4, TNNC2, TNNI2, TNNT1, TNNT3, TPM3, TRDN, TRIM52-AS1, TRIM54, TRIM63, TRIM72, TTC33,
TTN, UBAC1, UBE2D3-AS1, UBE2D4, UBE2G1, UBE3A, UBFD1, UBR3, UCP3, UFD1, USF3, USO1, USP13, USP24, USP38, UTP11, WHAMM, WWP1, YBX3, ZBTB43, ZBTB44, ZNF106, ZNF41, ZRANB1, ZYG11B

Kinase: MYLK4 (myosin light chain kinase family member 4)
